microRNA set: GO0035278 negative regulation of translation involved in gene silencing by mirna
Species: Homo sapiens
Database: miEAA, miRWalk GO mature

microRNAs (70):
- hsa-let-7a-5p
- hsa-let-7b-5p
- hsa-let-7c-5p
- hsa-let-7d-5p
- hsa-let-7e-5p
- hsa-let-7g-5p
- hsa-miR-106a-5p
- hsa-miR-106b-5p
- hsa-miR-107
- hsa-miR-128-3p
- hsa-miR-129-5p
- hsa-miR-130b-3p
- hsa-miR-138-5p
- hsa-miR-146b-5p
- hsa-miR-148a-3p
- hsa-miR-148b-3p
- hsa-miR-149-5p
- hsa-miR-151a-5p
- hsa-miR-155-5p
- hsa-miR-16-5p
- hsa-miR-17-5p
- hsa-miR-185-5p
- hsa-miR-186-5p
- hsa-miR-18a-3p
- hsa-miR-192-5p
- hsa-miR-193b-3p
- hsa-miR-194-5p
- hsa-miR-195-5p
- hsa-miR-197-3p
- hsa-miR-19b-3p
- hsa-miR-20a-5p
- hsa-miR-21-5p
- hsa-miR-212-3p
- hsa-miR-215-5p
- hsa-miR-23a-3p
- hsa-miR-25-3p
- hsa-miR-26a-5p
- hsa-miR-29a-3p
- hsa-miR-30a-5p
- hsa-miR-30c-5p
- hsa-miR-30d-5p
- hsa-miR-31-5p
- hsa-miR-320a-3p
- hsa-miR-320c
- hsa-miR-324-5p
- hsa-miR-326
- hsa-miR-328-3p
- hsa-miR-330-3p
- hsa-miR-335-5p
- hsa-miR-34a-5p
- hsa-miR-361-5p
- hsa-miR-376a-3p
- hsa-miR-378a-3p
- hsa-miR-421
- hsa-miR-423-3p
- hsa-miR-455-3p
- hsa-miR-484
- hsa-miR-503-5p
- hsa-miR-615-3p
- hsa-miR-628-3p
- hsa-miR-652-3p
- hsa-miR-671-5p
- hsa-miR-744-5p
- hsa-miR-769-3p
- hsa-miR-877-3p
- hsa-miR-877-5p
- hsa-miR-92a-3p
- hsa-miR-93-3p
- hsa-miR-93-5p
- hsa-miR-99a-5p
